Organism: Homo sapiens
Source: Harmonizome dataset PFOCR Pathway Figure Associations 2024
Set type: pathway
Association: protein-pathway associations extracted from figures in published literature
Measurement: association by literature curation

Genes (13):
FADD IRAK1 IRAK4 IRF3 MYD88 TAB1 TAB2 TBK1 TLR4 TRADD TRAF2 TRAF3 TRAF6

Gene set: PMC10495745__F1
Activation of the NF‐KB signaling pathway in macrophages (Pathway Figure Optical Character Recognition, )
Study: PMC10495745
Link: https://pfocr.wikipathways.org/figures/PMC10495745__F1.html
